POLR2J3 (Homo sapiens): relations recorded in curated interaction databases

POLR2J3 interacts with ATPAF2 (IntAct/BioGRID) [PMID 32296183]; BUB1 (BioGRID) [PMID 33961781]; DUSP3 (BioGRID) [PMID 33961781]; EPS15 (BioGRID) [PMID 33961781]; GPN2 (BioGRID) [PMID 33961781]; HNRNPH1 (BioGRID) [PMID 26760575]; HNRNPL (BioGRID) [PMID 28611215]; LIN28A (IntAct) [PMID 34816099]; MYZAP (BioGRID) [PMID 33961781]; POLR1C (IntAct/BioGRID) [PMID 32296183]; POLR2C (BioGRID) [PMID 34079125]; POLR2D (BioGRID) [PMID 33961781]; POLR2L (BioGRID) [PMID 33961781]; POLR2M (BioGRID) [PMID 33961781]; RPAP1 (BioGRID) [PMID 33961781]; RPAP2 (BioGRID) [PMID 33961781]; SATB2 (IntAct/BioGRID) [PMID 32296183]; TRAF4 (IntAct/BioGRID) [PMID 32296183]; TSPYL4 (BioGRID) [PMID 33961781]; TTC23 (IntAct/BioGRID) [PMID 32296183]; VPS37C (IntAct/BioGRID) [PMID 32296183].